RIFAMPIN
Homo sapiens, Harmonizome dataset DGIdb Drug Targets 2026

Link: https://dgidb.org/results?searchType=drug&searchTerms=RIFAMPIN
Set type: drug
Association: protein-drug associations by data aggregation and curation
Measurement: association by data aggregation

Genes (28):
RIPOR2, MAFK, CUX2, AGBL4, DUX1, XPO1, HLA-DPB1, CYP27B1, NR1I2, SLCO1A2, NOS2, CYP2C8, CYP1B1, HLA-A, CYP2B6, SLCO1B3, CYP3A5, TNF, ABCB1, SLCO1B1, BRAF, CYP3A4, CYP2C9, CYP2C19, VDR,
CYP1A2, CYP2D6, AR
